Organism: Caenorhabditis elegans
Source: WormBase anatomy annotations

Genes expressed here (15):
- dpy-31 (Zinc metalloproteinase dpy-31): WBPaper00035910 | enriched, WBPaper00061340; WBPaper00065841
- ets-4 (Transcription factor ets-4): WBPaper00004512 | enriched, WBPaper00061340
- grd-16 (Ground-like domain-containing protein): enriched, WBPaper00065841 | uncertain, WBPaper00028754
- grl-18 (Ground-like domain-containing protein): enriched, WBPaper00061340; WBPaper00065841 | uncertain, WBPaper00028754
- gsp-4 (Serine/threonine-protein phosphatase PP1-delta): WBPaper00005831
- inx-12 (Innexin-12): WBPaper00034741 | enriched, WBPaper00061340
- inx-13 (Innexin): WBPaper00034741
- inx-8 (Innexin-8): WBPaper00034741
- itx-1 (InTestinal NeureXin-like): WBPaper00037763
- lev-8 (AcetylCholine Receptor): WBPaper00025035
- nas-3 (Zinc metalloproteinase nas-3): uncertain, WBPaper00035910
- npr-10 (G-protein coupled receptors family 1 profile domain-containing protein): WBPaper00061871
- pnc-1 (nicotinamidase): WBPaper00045161
- ptr-10 (SSD domain-containing protein): WBPaper00031917 | enriched, WBPaper00061340; WBPaper00065841
- wrt-6 (Warthog protein 6 N-product): WBPaper00003717 | enriched, WBPaper00061340; WBPaper00065841

Genes expressed here: enriched, WBPaper00061340 (212):
ugt-58 F36A2.10 ugt-66 pdi-2 nhr-181 clp-10 nhr-55 mex-3 pugs-7 kcc-2 gly-6 ZC449.4 C54D10.10 B0198.3 C38C3.6 ptl-1 B0302.5 F41C3.11 srlf-31 nhr-49 his-41 clec-266 F48C5.2 Y38A10A.11 F34H10.3
nhr-46 H10E21.5 ztf-30 egl-18 F13H10.6 cutl-25 C56E6.7 gtnt-38 magu-4 nhr-201 col-53 B0395.3 gna-2 gly-5 glr-4 F32B4.8 C09G1.4 unc-23 T23B3.2 F47D12.6 F13D11.4 fkh-9 tyra-3 Y38H8A.1 K01A2.5
elt-6 C37E2.2 nhr-91 cepr-104.2 nhr-21 B0416.7 R07B1.5 C29E4.15 tpst-1 oac-55 zmp-5 ceh-27 C14A4.13 grl-21 gly-8 lfi-1 hot-4 R08C7.1 F26A1.8 cutl-10 spsb-1 hhat-2 tsp-4 Y38H6C.16 ttc-39B
coel-1 F16B12.5 C09F12.2 ptr-11 T01B10.5 B0432.1 F16F9.4 bli-3 cutl-6 bus-18 cutl-26 obr-2 C45E5.1 F52C9.5 fmo-4 F56A8.8 gei-13 ZK896.5 Y52B11A.12 srx-7 fbxb-101 Y57E12AR.1 T23F6.5 fbxb-82 lips-10
tth-1 ZK546.2 pqn-83 ZC443.1 Y43F4A.1 K09H11.4 ceh-31 ZK688.1 C13G3.1 clc-8 F09C6.11 ugt-59 Y47D9A.1 C34B2.11 ZK909.3 nhr-59 C06E4.2 nhr-23 C01C10.2 fbxb-56 aqp-2 gtnt-51 ptr-22 C49C3.15 nex-3
dmsr-1 F54D12.2 F20G2.3 srt-19 ZC449.5 clc-6 Y39B6A.9 ajm-1 T01C8.2 Y18H1A.15 F55F8.7 F59E11.7 W03G11.4 daf-5 dre-1 Y22D7AL.6 gpx-5 ZK402.3 C26B9.6 K02G10.5 F37D6.4 rhgf-2 flp-15 K02E10.6 W09D10.5
strm-1 F26A1.9 ced-1 hgap-2 ctg-1 srx-59 T24B8.4 dkf-1 ptr-9 T14B4.5 glb-1 fbxo-11.2 fkb-7 F49E10.4 exc-7 gst-5 C09F5.1 nssp-51 srbc-57 CD4.11 lntl-1 atat-2 msp-78 sox-3 hrg-1
R07B1.6 R05D3.9 hsp-43 srlf-1 F34D10.4 gid-2 Y24D9B.1 skpo-1 wrk-1 twk-16 osta-2 lin-48 col-155 nlp-58 F32A5.4 T10B5.10 C01A2.2 pqn-74 ptc-3 nas-4 cutl-16 F55D12.1 wac-1.1 F56H9.6 glam-5
F26F12.3 npr-36 jun-1 clc-5 vab-10 Y52B11A.20 F26A1.3 fem-3 C54D10.9 oac-56 R04B3.1 F59B10.5

Genes expressed here: enriched, WBPaper00061340; WBPaper00065841 (81):
- abch-1 (ABC transporter domain-containing protein)
- abcx-1 (ABC transporter family G domain-containing protein)
- abu-12 (Activated in Blocked Unfolded protein response)
- acs-3 (Long-chain-fatty-acid--CoA ligase)
- atf-2 (Transcription factor atf-2)
- atf-8 (BZIP domain-containing protein)
- B0393.5 (Nidogen)
- blmp-1 (B lymphocyte-induced maturation protein 1 homolog)
- bus-24 (Post-GPI attachment to proteins factor 2-like)
- C01B10.11 (DUF7596 domain-containing protein)
- C11H1.9 (CRAL-TRIO domain-containing protein)
- C16B8.2 (uncharacterized protein)
- C26B9.3 (uncharacterized protein)
- C30G12.4 (uncharacterized protein)
- C34C12.6 (CRAL-TRIO domain-containing protein C34C12.6)
- C52G5.2 (THAP4-like heme-binding beta-barrel domain-containing protein)
- ceh-30 (Homeobox protein ceh-30)
- ceh-43 (Homeobox domain-containing protein;Homeobox protein ceh-43)
- che-14 (SSD domain-containing protein)
- col-111 (Collagen triple helix repeat protein;Nematode cuticle collagen N-terminal domain-containing protein)
- col-14 (Cuticle collagen 14;Nematode cuticle collagen N-terminal domain-containing protein)
- col-154 (Nematode cuticle collagen N-terminal domain-containing protein)
- col-174 (Nematode cuticle collagen N-terminal domain-containing protein)
- col-177 (Col_cuticle_N domain-containing protein)
- col-186 (Nematode cuticle collagen N-terminal domain-containing protein)
- col-33 (Nematode cuticle collagen N-terminal domain-containing protein)
- col-34 (Cuticle collagen 34)
- col-68 (Nematode cuticle collagen N-terminal domain-containing protein)
- col-69 (Nematode cuticle collagen N-terminal domain-containing protein)
- col-89 (Nematode cuticle collagen N-terminal domain-containing protein)
- cpg-23 (BPTI/Kunitz inhibitor domain-containing protein)
- cuti-1 (Protein cuti-1)
- cutl-17 (PAN domain protein)
- cutl-21 (ZP domain-containing protein)
- cutl-24 (ZP domain-containing protein)
- cutl-28 (CUTiclin-Like)
- cutl-29 (ZP domain-containing protein)
- cutl-4 (ZP domain-containing protein)
- cutl-8 (ZP domain-containing protein)
- cutl-9 (ZP domain-containing protein)
- dbd-14 (DB domain-containing protein)
- dbd-15 (DB domain-containing protein;uncharacterized protein)
- dhs-16 (3beta-hydroxysteroid dehydrogenase dhs-16)
- F01D5.6 (TPM domain-containing protein)
- F33A8.7 (Neuropeptide-Like Protein)
- F39D8.3 (Spaetzle domain-containing protein)
- F56B3.2 (EB domain-containing protein)
- F57F5.3 (ABC transmembrane type-1 domain-containing protein)
- F57G12.2 (C2H2-type domain-containing protein;Spt4 domain-containing protein)
- F59F5.7 (DM13 domain-containing protein)
- hhat-1 (Protein-cysteine N-palmitoyltransferase HHAT)
- hil-7 (Histone H1)
- igcm-1 (B-cell receptor CD22-like)
- K12G11.6 (BPTI/Kunitz inhibitor domain-containing protein)
- lin-26 (Transcription factor lin-26)
- lips-3 (Lipase)
- lpr-3 (Lipocalin domain-containing protein)
- lpr-4 (Lipocalin domain-containing protein)
- lpr-5 (Lipocalin domain-containing protein)
- lpr-6 (LiPocalin-Related protein)
- ltd-1 (Lim and transglutaminase domain protein ltd-1)
- M03F4.6 (EB domain-containing protein)
- mab-7 (Protein male abnormal 7)
- mam-5 (MAM domain-containing protein)
- mboa-1 (O-acyltransferase)
- mlt-8 (uncharacterized protein)
- mua-3 (Transmembrane cell adhesion receptor mua-3)
- oac-46 (Acyltransferase 3 domain-containing protein)
- paqr-3 (Progestin and AdipoQ Receptor family)
- phlp-2 (Protein phosphatase PHLPP-like protein)
- ptr-15 (SSD domain-containing protein)
- pugs-4 (C6 domain-containing protein)
- spp-13 (Saposin B-type domain-containing protein)
- T19A5.3 (Atrophin-1 multi-domain protein;DUF148 domain-containing protein)
- W02F12.8 (Metallothionein)
- W06A11.1 (Protein quiver)
- W09G12.10 (uncharacterized protein)
- Y105E8A.13 (CSN8_PSD8_EIF3K domain-containing protein;Terminase small subunit)
- Y38H6A.5 (Activin_recp domain-containing protein;UPAR/Ly6 domain-containing protein)
- Y45F10D.14 (uncharacterized protein)
- Y71G12B.25 (MFS domain-containing protein;Major facilitator superfamily (MFS) profile domain-containing protein)

Genes expressed here: enriched, WBPaper00065841 (114):
- aagr-4 (Glycoside hydrolase family 31 N-terminal domain-containing protein)
- abu-13 (Activated in Blocked Unfolded protein response)
- acn-1 (Inactive angiotensin-converting enzyme-related protein)
- agmo-1 (Alkylglycerol monooxygenase)
- B0403.5 (DUF148 domain-containing protein)
- bed-3 (Zinc finger BED domain-containing protein 3)
- bus-10 (uncharacterized protein)
- C05D9.4 (uncharacterized protein)
- C06E7.4 (SH2 domain-containing protein)
- C06G1.1 (Lipid-binding serum glycoprotein C-terminal domain-containing protein)
- C07E3.10 (uncharacterized protein)
- C08G9.2 (uncharacterized protein)
- C11H1.5 (thrombospondin type-1 domain-containing protein)
- C15F1.2 (uncharacterized protein)
- C18D11.1 (uncharacterized protein)
- C35A11.2 (uncharacterized protein)
- C36B7.5 (Apple domain-containing protein)
- C49H3.16 (BPTI/Kunitz inhibitor domain-containing protein)
- cdh-3 (Cadherin-3)
- col-105 (Nematode cuticle collagen N-terminal domain-containing protein)
- col-109 (Nematode cuticle collagen N-terminal domain-containing protein)
- col-113 (Nematode cuticle collagen N-terminal domain-containing protein)
- col-173 (Nematode cuticle collagen N-terminal domain-containing protein)
- col-48 (Nematode cuticle collagen N-terminal domain-containing protein)
- col-61 (Nematode cuticle collagen N-terminal domain-containing protein)
- col-97 (Nematode cuticle collagen N-terminal domain-containing protein)
- cpg-22 (DOMON domain-containing protein)
- cpn-2 (Calponin-homology (CH) domain-containing protein;Transgelin)
- cutl-20 (ZP domain-containing protein)
- daf-6 (SSD domain-containing protein)
- dbd-5 (uncharacterized protein)
- dbd-7 (DB domain-containing protein)
- dbd-8 (DB domain-containing protein)
- dbd-9 (DB domain-containing protein;uncharacterized protein)
- dex-1 (Dendrite extension defective protein 1)
- dhs-5 (putative oxidoreductase dhs-5)
- dpy-13 (Cuticle collagen dpy-13)
- dyf-4 (Protein dyf-4)
- eat-20 (Abnormal pharyngeal pumping eat-20)
- elf-1 (ETS domain-containing protein)
- F10D11.6 (BPI1 domain-containing protein;Lipid-binding serum glycoprotein C-terminal domain-containing protein)
- F18E9.4 (uncharacterized protein)
- F32D8.7 (BPTI/Kunitz inhibitor domain-containing protein)
- F33D4.6 (DUF4794 domain-containing protein;aECM cysteine-cradle domain-containing protein)
- F36H1.11 (uncharacterized protein)
- F44E2.4 (LDL receptor domain-containing protein)
- F46G11.2 (uncharacterized protein)
- F56D3.1 (Apple domain-containing protein)
- F58E6.13 (DDE_Tnp_Tn3 domain-containing protein;EGF-like domain-containing protein;uncharacterized protein)
- fshr-1 (G-protein coupled receptors family 1 profile domain-containing protein)
- grd-12 (Ground-like domain-containing protein)
- grh-1 (GRHL1/CP2 C-terminal domain-containing protein;Grainyhead-like protein 1 homolog;Grh/CP2 DB domain-containing protein)
- grl-12 (Ground-like domain-containing protein)
- H03E18.1 (Apple domain-containing protein)
- H10E21.4 (EF-hand domain-containing protein)
- hpo-36 (Fibronectin type-III domain-containing protein)
- jud-4 (uncharacterized protein)
- K02G10.15 (Neuropeptide-Like Protein)
- K03H9.3 (uncharacterized protein)
- let-4 (Leucine-rich repeat-containing protein let-4)
- let-653 (Protein let-653)
- lgc-21 (Neurotransmitter-gated ion-channel ligand-binding domain-containing protein)
- lgc-27 (Neurotransmitter-gated ion-channel ligand-binding domain-containing protein)
- lin-42 (PAS domain-containing protein;Period protein homolog lin-42)
- lipl-6 (Partial AB-hydrolase lipase domain-containing protein)
- lips-7 (LIPaSe related;Triacylglycerol lipase)
- lips-9 (LIPaSe related)
- lon-8 (Protein lon-8)
- lpr-1 (Lipocalin domain-containing protein;Lipocln_cytosolic_FA-bd_dom domain-containing protein)
- M03E7.2 (uncharacterized protein)
- mam-8 (MAM domain-containing protein)
- mlt-9 (MAM domain-containing protein)
- mltn-13 (MLt-TeN (mlt-10) related)
- nas-13 (Zinc metalloproteinase nas-13)
- nas-7 (Zinc metalloproteinase nas-7)
- nhr-25 (Nuclear hormone receptor family member nhr-25)
- noah-2 (PAN domain protein)
- nsy-4 (Clc-like protein)
- pqn-35 (Prion-like-(Q/N-rich) domain-bearing protein 25)
- ptr-1 (SSD domain-containing protein)
- ptr-16 (SSD domain-containing protein)
- ptr-17 (SSD domain-containing protein)
- ptr-18 (Patched-related protein 18)
- ptr-2 (SSD domain-containing protein)
- ptr-4 (SSD domain-containing protein)
- qua-1 (Protein qua-1)
- R02E4.3 (Ovule protein)
- R03H10.2 (uncharacterized protein)
- R05G9R.1 (uncharacterized protein)
- R07E5.4 (Gamma interferon inducible lysosomal thiol reductase)
- R08A2.5 (START domain-containing protein)
- R102.11 (uncharacterized protein)
- ram-5 (ZP domain-containing protein)
- rig-4 (Protein sidekick homolog)
- sem-2 (Transcription factor sem-2)
- spi-1 (Serine protease inhibitor 1 protein)
- sqt-3 (Collagen triple helix repeat protein;Cuticle collagen 1)
- sru-27 (Serpentine Receptor, class U)
- suro-1 (Putative carboxypeptidase suro-1)
- T06D8.10 (Peroxidase)
- T13C2.2 (uncharacterized protein)
- T16G1.2 (Conserved secreted protein)
- T17H7.7 (Mucin-5AC)
- T19B10.2 (DUF19 domain-containing protein)
- txdc-12.1 (Thioredoxin domain-containing protein)
- Y18H1A.9 (Zinc carboxypeptidase A 1)
- Y32G9B.1 (DUF148 domain-containing protein;Ntox28 domain-containing protein;STI1 domain-containing protein)
- Y46G5A.29 (uncharacterized protein)
- Y48G8AL.12 (uncharacterized protein)
- Y48G8AL.16 (FIP (Fungus-Induced Protein) Related;Fungus-induced protein 1)
- Y53F4B.27 (MAM domain-containing protein)
- Y54F10AM.6 (uncharacterized protein)
- ZK154.1 (Apple domain-containing protein)
- ZK84.1 (Flocculation protein FLO11)

Genes expressed here: uncertain, WBPaper00028754 (8):
- grl-2 (Ground-like domain-containing protein)
- grl-17 (Ground-like domain-containing protein)
- grl-8 (Ground-like domain-containing protein)
- grl-13 (Ground-like domain-containing protein)
- grd-8 (Ground-like domain-containing protein)
- grl-6 (Ground-like domain-containing protein)
- grl-1 (Ground-like domain-containing protein)
- grl-29 (Ground-like domain-containing protein)

Structure: ILsoDL
Inner labial socket
Identifier: WBbt:0004521
Parent terms: is a IL socket cell; part of IL sensillum dorsal left; part of anterior ganglion (ant)
